Organism: Escherichia coli K-12
Source: Gene Ontology annotations
Aspect: molecular function
Evidence codes: IDA direct assay; IEA electronic annotation

Genes annotated directly (2):
- eutD: enables, IDA PMID:21046341; IEA
- pta: enables, IDA PMID:13535743; IDA PMID:20236319; IEA

GO term: phosphate acetyltransferase activity
Catalysis of the reaction: acetyl-CoA + phosphate = CoA + acetyl phosphate.
Identifier: GO:0008959
Parent terms: is a acetyltransferase activity
